structural constituent of proteasome
Canis lupus familiaris, Gene Ontology annotations

The action of a molecule that contributes to the structural integrity of the proteasome.

Identifier: GO:0140756
Parent terms: is a structural molecule activity
Aspect: molecular function
Evidence codes: IEA electronic annotation

Genes annotated directly: enables, IEA (6):
LOC100686569, PSMA2, PSMA7, PSMB2, PSMB3, PSMB4
